Organism: Caenorhabditis elegans
Source: WormEnrichr library RNAi Phenotypes WormBase 2018
Set type: genes associated with a phenotype

Genes (13):
- apb-3 (AP-3 complex subunit beta)
- apd-3 (AP-3 complex subunit delta;AP-3 complex subunit delta domain-containing protein)
- apm-3 (MHD domain-containing protein)
- aps-3 (AP complex mu/sigma subunit domain-containing protein)
- cdgs-1 (Phosphatidate cytidylyltransferase)
- gob-1 (Trehalose-phosphatase)
- let-805 (Fibronectin type-III domain-containing protein;SHOCT domain-containing protein)
- noah-2 (PAN domain protein)
- pgm-2 (PGM_PMM_I domain-containing protein;Phosphoglucomutase-2)
- pgp-1 (Multidrug resistance protein pgp-1)
- pgp-2 (ABC-type xenobiotic transporter)
- syx-18 (t-SNARE coiled-coil homology domain-containing protein)
- vha-1 (V-type proton ATPase 16 kDa proteolipid subunit c 1)

Set: lysosome-related organelle localization variant WBPhenotype:0002099
